Organism: Homo sapiens
Source: DisGeNET, all sources
Class: Neoplastic Process

Score 0.3 or more (35):
TSHR, RET, BRAF, PPARG, SLC5A5, TERT, PTGS2, HRAS, IL6, TNF, TP53, CCND1, CSF2, EPO, EPOR, MSH6, HIF1A, HPGD, IFNA2, IL1B, CXCL8, CXCL10, KRAS, PDGFA, ENPP2,
RAP1GAP, RXRA, CCL2, TPM3, TPR, PRDM2, NCOA4, BRD4, PTGES2, TCF7L1

Score 0.1 to 0.3 (15):
- PTEN (phosphatase and tensin homolog)
- PIK3CA (phosphatidylinositol-4,5-bisphosphate 3-kinase catalytic subunit alpha)
- AKT1 (AKT serine/threonine kinase 1)
- FAS (Fas cell surface death receptor)
- PRKAR1A (protein kinase cAMP-dependent type I regulatory subunit alpha)
- FASLG (Fas ligand)
- CASP10 (caspase 10)
- CDKN1A (cyclin dependent kinase inhibitor 1A)
- CDKN1B (cyclin dependent kinase inhibitor 1B)
- CDKN2B (cyclin dependent kinase inhibitor 2B)
- CDKN2C (cyclin dependent kinase inhibitor 2C)
- MEN1 (menin 1)
- MSH3 (mutS homolog 3)
- PRKCD (protein kinase C delta)
- RASGRP1 (RAS guanyl releasing protein 1)

Score below 0.1, mostly text-mined (152):
LGALS3 EIF1AX F9 TAS2R38 PTCH1 PAX8 CCDC6 THADA BCL2 DPP4 ERBB2 EZH1 FAP FOLH1 GH1 MT-CO2 NCAM1 NRAS TGFB1 HT MTCO2P12 ACTB ADRB2 ANXA5 APC
AR ZFP36L2 BSG CD44 CD68 CLDN7 CRABP1 CREBBP CREM CSNK1G2 CTLA4 CYP24A1 CYP27B1 DCN DIO1 DIO2 DPEP1 E2F1 ECM1 EGFR EIF4E ESR1 ESR2 FGFR2 FLT3
GJB2 GPC3 GNAS GNB3 GOT2 GPER1 H2AX HHEX NR4A1 IGFBP7 IL4 CXCR1 INSR ITGB2 KDR KRT19 LCN2 LHCGR MMP1 MMP9 MT1G MT1M NME1 NTHL1 NTRK3
PCNA PIK3CB PIK3CD PIK3CG PLK1 RAB5A RBP2 OPN1LW RELA SCN4A CCL15 CXCL12 SRF SSTR2 SYT1 TAF1 TFF3 TG TIMP1 TP53BP1 TPT1 VDR VEGFA EZR ZNF132
ZBTB17 CXCR4 RAB7A HMGA2 SPOP FCGBP SPAG9 AIP CLDN1 MINPP1 RASSF2 KCNE3 NAMPT KATNB1 RAPGEF3 IGF2BP3 RASSF1 CHEK2 KDM1A ICOSLG QPRT AMACR LGALS13 F11R IL23A
RAB23 BCL11A ZNF331 ATF7IP PAG1 CPAP PCBP4 NDRG2 DENND1A GORASP1 WNK1 COASY MRO AOPEP NIBAN1 LGALS16 CCDC80 RAB7B MIR142 MIR191 MIR371A MIR373 MIR146B RASSF10 TSTD1
HOTAIRM1 LOC110806263

Disease: Thyroid Gland Follicular Adenoma
UMLS: C0151468
